Compound: DNDI1417447
Species: Homo sapiens
Database: DGIdb

Targets (6):
- EHMT2 (euchromatic histone lysine methyltransferase 2): DTC
- BLM (BLM RecQ like helicase): DTC
- SMAD3 (SMAD family member 3): DTC
- KDM4A (lysine demethylase 4A): DTC
- GMNN (geminin DNA replication inhibitor): DTC
- BAZ2B (bromodomain adjacent to zinc finger domain 2B): DTC
